negative regulation of glycolytic process
Macaca mulatta, Gene Ontology annotations

Any process that stops, prevents, or reduces the frequency, rate or extent of glycolysis.

Identifier: GO:0045820
Synonyms: down regulation of glycolysis; down-regulation of glycolysis; downregulation of glycolysis
Parent terms: is a regulation of glycolytic process; is a negative regulation of purine nucleotide catabolic process; is a negative regulation of carbohydrate metabolic process; is a negative regulation of ATP metabolic process
Regulates: negatively regulates glycolytic process
Child terms with annotated genes: negative regulation of glycolytic process through fructose-6-phosphate (2)
Aspect: biological process
Evidence codes: IBA biological aspect of ancestor; IEA electronic annotation; ISS sequence or structural similarity

Genes annotated directly (2):
- C12orf5: involved in, IBA
- FBP1 (fructose-bisphosphatase 1): involved in, IEA; ISS

Genes annotated directly: involved in, IEA (10):
SIRT6, FLCN, NCOR1, HDAC4, PFKFB1, PPARA, ACTN3, CBFA2T3, TRIM63, PRKACA
